Organism: Rattus norvegicus
Source: Alliance of Genome Resources disease annotations
Evidence codes: IEA electronic annotation

Associated genes (1):
- Tp53 (tumor protein p53): implicated via orthology, IEA based on TP53 (Hsa)

Disease: choroid plexus papilloma
A usually benign neoplasm that arises from the cuboidal epithelium of the choroid plexus and takes the form of an enlarged CHOROID PLEXUS, which may be associated with oversecretion of CSF. The tumor usually presents in the first decade of life with signs of increased intracranial pressure including HEADACHES; ATAXIA; DIPLOPIA; and alterations of mental status. In children it is most common in the lateral ventricles and in adults it tends to arise in the fourth ventricle. Malignant transformation to choroid plexus carcinomas may rarely occur. (Adams et al., Principles of Neurology, 6th ed, p667; DeVita et al., Cancer: Principles and Practice of Oncology, 5th ed, p2072)
Identifier: DOID:2626
Synonyms: childhood choroid plexus papilloma; choroid plexus papilloma, no ICD-O subtype; choroid plexus papillomas; CPP; papilloma of choroid plexus; papilloma of the choroid plexus
Parent terms: is a central nervous system benign neoplasm; is a papilloma; is a cerebrovascular benign neoplasm; is a Choroid Plexus Neoplasms
